Organism: Homo sapiens
Source: ChEA3, Enrichr query co-occurrence library
Content: the 300 genes that most often appear with the factor in gene lists submitted for enrichment analysis

Co-occurring genes (298):
EGR1, VCAN, NCOA3, PXDN, BCL11A, FZD9, SERPINB8, SOX4, HOOK1, KIT, BEX2, AURKB, CXCL10, DPYSL3, CDH2, NREP, SOX11, DLEC1, CADPS2, SLIT2, DPYSL2, PCDHB16, BEX1, PTP4A3, TSPAN7,
LRIG1, FOS, CCND2, METAP2, MEST, EPHA4, EPHA7, SLC7A11, LPAR1, TMEM47, GJA1, PTPRD, DDR2, CHD6, CA2, NFIB, GPM6B, TOX, EFNB2, IGFBP2, NAP1L3, ANK3, ID4, CPA4, LRCH4,
SATB1, SMARCA1, PTGS2, PBX1, TIMP3, BEX4, JUN, FGFR2, KLHL13, TRO, LGALS12, COLEC11, FGFR1, THBS1, HOOK2, TGFB2, IGFBP5, CCN2, PROM1, NR4A2, ROBO1, ADAMTS1, DCLK1, PKIA, CHEK2,
PEG10, AKAP12, SERPINE2, NETO2, AUTS2, SLC2A3, SYT1, PLPPR3, PLAGL1, SFRP1, MAP1B, RND3, TXNIP, FAT4, CELF2, RORA, CLU, SMIM29, VSIG2, SEMA6A, SEMA6D, MLF2, PRKAR2B, CFH, ITM2A,
DACH1, SYTL2, DUSP4, FN1, BCHE, CDK6, CD200, PLCB1, SCN3A, NBEA, PRKCSH, ADGRL3, PCDH9, B4GALT6, NRCAM, TSC22D3, PLK2, VIM, RUNX1T1, PCDH7, CPE, PSAT1, VSNL1, FLRT2, FBN1,
BHLHE40, CRISPLD1, FLRT3, NELL2, ATF3, RELN, BCAT1, CXADR, AFF3, HS6ST2, NUDT11, GPM6A, MYH10, HECA, MEF2C, FNBP1L, ABAT, LTBP1, VASH2, GUCY1A1, ANXA1, CHD7, RPS6KA6, KLHL24, PHGDH,
SESN3, DMD, PLCB4, CDKN1C, ARID4A, TCF7L2, PDPK1, CLGN, POPDC1, NFIA, ALCAM, MEIS2, COL1A2, SHISA2, BASP1, ITM2C, PROX1, ID1, CELSR1, DSG2, HEY1, BACH2, ZNF462, PCDH19, WNT5A,
CENPF, STMN1, FGF13, NPRL3, TNC, CADM1, FXYD6, DUSP6, GRB10, PMAIP1, SLC40A1, PDGFC, PKN1, ITGB8, FAM169A, SULF2, DSC3, MYEF2, RGS2, GUCY1B1, ZDBF2, LOXL2, CD24, ETV1, DSP,
REPS2, MYB, LGALSL, CDKN1A, LEF1, FRAS1, PGM2L1, ID2, ASPM, LIMCH1, ATRX, ROBO2, TOP2A, ZEB1, CNKSR2, XK, EDIL3, CYP1B1, BMP2, TENM1, SETBP1, LRCH2, PGAP1, LPL, MRTFA,
JAG1, DDX11, NCAM1, IGFBP3, ZBTB10, GPC3, SSBP2, KCTD12, ARHGAP42, MKI67, TET1, RTN1, CNTNAP2, TSPAN6, MARCKS, EGR3, CTTNBP2, PTPRZ1, PSD3, CCN1, NRP1, COL12A1, SLAIN1, ENPP2, BAMBI,
BCL2, FBN2, MARCKSL1, SOX6, GNG2, NIBAN1, MECOM, VCAM1, PIK3R3, COL4A5, BCL11B, NR2F1, ID3, GRIA3, TSPAN13, VLDLR, SYNE2, MYCBP2, PLPP3, MN1, SELENOP, NDRG1, SLC8A1, CXCR4, ITGA6,
PRNP, TENT5C, CACNA2D1, SEMA3A, SERPINI1, VAV3, DDIT4, NTRK2, TRPS1, EFNA2, ASNS, RNF128, DCX, MEIS1, CRMP1, ARRDC4, TCEAL9, SULF1, KLF4, NR2F2, PHLDA1, EPHA3, DTNA

Transcription factor: ZNF711 (ZFX family zinc finger ZNF711)
